# paraspeckles

Organism: Rattus norvegicus
Source: Gene Ontology annotations
Aspect: cellular component
Evidence codes: IEA electronic annotation; ISO sequence orthology; ISS sequence or structural similarity

Discrete subnuclear bodies in the interchromatin nucleoplasmic space, often located adjacent to nuclear specks. 10-20 paraspeckles are typically found in human cell nuclei.

Genes annotated directly (5):
- Pspc1 (paraspeckle component 1): is active in, ISO | located in, IEA; ISO
- Bcl6 (BCL6, transcription repressor): located in, IEA; ISO
- Alkbh5 (alkB homolog 5, RNA demethylase): is active in, ISS; IEA; ISO
- Nudt21 (nudix hydrolase 21): located in, ISS; ISO
- Nono (non-POU domain containing, octamer-binding): is active in, ISO | located in, IEA; ISO

Genes annotated directly: located in, ISO (4):
Bcl11a, Cpsf6, Hnrnpm, Sfpq

Identifier: GO:0042382
Parent terms: is a nuclear ribonucleoprotein granule
